Organism: Canis lupus familiaris
Source: Gene Ontology annotations
Aspect: biological process
Evidence codes: IBA biological aspect of ancestor; IEA electronic annotation

Genes annotated directly (3):
- PLSCR4 (phospholipid scramblase 4): involved in, IEA
- ANO9 (anoctamin 9): involved in, IBA
- ANO6 (anoctamin 6): involved in, IEA

GO term: calcium activated phosphatidylserine scrambling
The movement of a population of phosphatidylserine molecules from one leaflet of the plasma membrane bilayer to the opposite leaflet as a result of a calcium stimulus.
Identifier: GO:0061589
Parent terms: is a calcium activated phospholipid scrambling
